GO term: butyryl-CoA catabolic process
Species: Gallus gallus
Database: Gene Ontology annotations
Description: The chemical reactions a resulting in the resulting in the breakdown of butyryl-CoA.
Identifier: GO:0044580
Synonyms: butyryl-CoA catabolism
Parent terms: is a fatty-acyl-CoA catabolic process
Aspect: biological process
Evidence codes: IEA electronic annotation; ISS sequence or structural similarity

Genes annotated directly (1):
- NUDT19 (nudix hydrolase 19): involved in, ISS; IEA
